Relations of Homo sapiens ATP11A in curated interaction databases, through Pathway Commons

ATP11A interacts with ATP11C (BioGRID) [PMID 33961781]; CALCOCO2 (BioGRID) [PMID 33545068]; CDC42 (BioGRID) [PMID 31871319]; HNRNPL (BioGRID) [PMID 28611215]; HRAS (BioGRID) [PMID 30639242]; KRAS (BioGRID) [PMID 30639242, 34079125]; NPC1 (BioGRID) [PMID 33144569]; NPDC1 (IntAct/BioGRID) [PMID 26186194, 28514442, 33961781]; OMA1 (BioGRID) [PMID 33961781]; PICK1 (IntAct/BioGRID) [PMID 26186194, 28514442]; PIGH (BioGRID) [PMID 33961781]; RAC1 (BioGRID) [PMID 31871319]; RAC2 (BioGRID) [PMID 31871319]; RAC3 (BioGRID) [PMID 31871319]; RCOR3 (BioGRID) [PMID 33961781]; RHOA (BioGRID) [PMID 31871319]; RHOB (BioGRID) [PMID 31871319]; RHOC (BioGRID) [PMID 31871319]; RHOD (BioGRID) [PMID 31871319]; RHOF (BioGRID) [PMID 31871319]; RHOG (BioGRID) [PMID 31871319]; RHOH (BioGRID) [PMID 31871319]; RHOJ (BioGRID) [PMID 31871319]; RHOQ (BioGRID) [PMID 31871319]; RHOU (BioGRID) [PMID 31871319].
ATP11A interacts with RND2 (BioGRID) [PMID 31871319]; TMEM186 (BioGRID) [PMID 33961781]; TMEM230 (BioGRID) [PMID 33961781]; TMEM30A (IntAct/BioGRID) [PMID 21914794, 25947375, 31571211, 33961781]; TNFRSF10A (BioGRID) [PMID 33961781]; TRIM25 (BioGRID) [PMID 29117863]; VIRMA (BioGRID) [PMID 29507755].
ATP11A is in a complex with TMEM30A (IntAct) [PMID 14681455, 20961850, 25315773, 26567335, 27458383, 30509129].